trigeminal ganglion structural organization
Gallus gallus, Gene Ontology annotations

The process that contributes to creating the structural organization of the trigeminal ganglion This process pertains to the physical shaping of a rudimentary structure.

Identifier: GO:0061563
Parent terms: is a cranial ganglion structural organization; part of trigeminal nerve structural organization; part of trigeminal ganglion morphogenesis
Aspect: biological process
Evidence codes: IMP mutant phenotype

Genes annotated directly (1):
- CDH2 (cadherin 2): involved in, IMP (occurs in ectodermal placode; occurs in trigeminal placode complex) PMID:19934013
